Disease: X-linked epilepsy with variable learning disabilities and behavior disorders
Species: Rattus norvegicus
Database: Rat Genome Database disease ontology annotations
Description: An epilepsy characterized by epilepsy with variable learning disabilities and behavioral disorders in some patients that has material basis in heterozygous or hemizygous mutation in the SYN1 gene on chromosome Xp11.3-p11.2.
Identifier: DOID:0112122
Synonyms: EPILX; EPILX1; X-linked bathing epilepsy; X-linked epilepsy 1 with variable learning disabilities and behavior disorders; X-linked epilepsy-learning disabilities-behavior disorders syndrome; X-linked epilepsy with reflex bathing seizures
Parent terms: is a Epilepsy, X-linked, with or without impaired intellectual development and dysmorphic features
Evidence codes: ISO sequence orthology

Genes annotated directly (2):
- Syn1 (synapsin I): ISO from CTD; ISO from OMIM; ISO from ClinVar PMID:14985377
- Araf (A-Raf proto-oncogene, serine/threonine kinase): ISO from ClinVar PMID:28492532
